Organism: Mus musculus
Source: MSigDB 2026.2.Mm, Mammalian Phenotype Ontology

Members (29):
- Rbmxl2 (RNA binding motif protein, X-linked-like 2)
- Cyp19a1 (cytochrome P450, family 19, subfamily a, polypeptide 1)
- Brdt (bromodomain, testis-specific)
- Spdya (speedy/RINGO cell cycle regulator family, member A)
- Ythdc2 (YTH domain containing 2)
- Kpna6 (karyopherin subunit alpha 6)
- Sbf1 (SET binding factor 1)
- Ct55 (cancer/testis antigen 55)
- Acox1 (acyl-Coenzyme A oxidase 1, palmitoyl)
- Btbd18 (BTB domain containing 18)
- Tdrd12 (tudor domain containing 12)
- Hspbp1 (HSPA (heat shock 70kDa) binding protein, cytoplasmic cochaperone 1)
- Bscl2 (BSCL2 lipid droplet biogenesis associated, seipin)
- Fshb (follicle stimulating hormone beta)
- Kctd19 (potassium channel tetramerisation domain containing 19)
- 1700052I22Rik (RIKEN cDNA 1700052I22 gene)
- Nf1 (neurofibromin 1)
- Hspa4 (heat shock protein family A (Hsp70) member 4)
- Rfx2 (regulatory factor X, 2 (influences HLA class II expression))
- Brme1 (break repair meiotic recombinase recruitment factor 1)
- Ccdc159 (coiled-coil domain containing 159)
- Map2 (microtubule-associated protein 2)
- Fshr (follicle stimulating hormone receptor)
- Agpat1 (1-acylglycerol-3-phosphate O-acyltransferase 1)
- Tsc22d3 (TSC22 domain family, member 3)
- Acvr2a (activin receptor IIA)
- Ddias (DNA damage-induced apoptosis suppressor)
- Ssh2 (slingshot protein phosphatase 2)
- Zmym3 (zinc finger, MYM-type 3)

Gene set: MP_ABNORMAL_ROUND_SPERMATID_MORPHOLOGY
any structural anomaly of spermatids in the early stage of maturation that have a round morphology and are transcriptionally active
Exact source: MP:0014630
